# retinoblastoma cell

Organism: Homo sapiens
Source: Harmonizome dataset TISSUES Curated Tissue Protein Expression Evidence Scores
Set type: tissue
Association: protein-tissue associations by integrating evidence from manual literature curation
Measurement: association by literature curation

A malignant congenital blastoma, occurring in both hereditary and sporadic forms, composed of tumor cells arising from the retinoblasts, appearing in one or both eyes in children under 5 years of age, and usually diagnosed initially by a bright white or yellow pupillary reflex -leukokoria. (BRENDA Tissue and Enzyme Source Ontology, BTO_0001178)

Genes (83):
PIGQ, RAX, GSG1, APH1A, ZNF74, RTBDN, MOAP1, RELT, STRBP, UBR7, PCLAF, CHD6, GALNT14, AIPL1, TMEM145, SPC24, DXO, UBE2Z, TYW5, GEMIN7, POC1A, NR2E3, CDHR1, SETX, KIF4A,
DCLRE1B, NRL, PGAM5, MMD2, ANGPTL7, TBC1D24, TRIM24, PRDM2, DCD, PACC1, SCG3, CAMSAP3, CCDC28B, UNC119, CAMKV, PROM1, ZNF195, GPBP1, CTPS2, CCDC25, DDX1, AHCTF1, VCPKMT, CELF3, CEP83,
EGLN3, RBP3, UQCC6, AACS, PHAX, XPO5, AFG1L, CWF19L1, HM13, CARD9, METTL2B, ZNF124, EPB41L5, YY1AP1, ATP5F1A, ANO2, CUEDC2, MAK, TPD52L2, KHSRP, FABP12, NT5DC2, SLC4A11, CDK5RAP1, ABCC6,
CDKN3, PTBP2, PTPRF, TRAF4, CEP85, ZCCHC17, DNAJB11, PPP1R3B
